GO term: leukocyte activation involved in immune response
Species: Homo sapiens
Database: Gene Ontology annotations
Description: A change in morphology and behavior of a leukocyte resulting from exposure to a specific antigen, mitogen, cytokine, cellular ligand, or soluble factor, leading to the initiation or perpetuation of an immune response.
Identifier: GO:0002366
Parent terms: is a cell activation involved in immune response; is a leukocyte activation
Child terms with annotated genes: myeloid cell activation involved in immune response (56); basophil activation involved in immune response (2); macrophage activation involved in immune response (19); lymphocyte activation involved in immune response (124)
Aspect: biological process
Evidence codes: IDA direct assay; IEA electronic annotation; ISS sequence or structural similarity

Genes annotated directly (5):
- CRACR2A (calcium release activated channel regulator 2A): involved in, IEA
- IL2 (interleukin 2): involved in, IDA PMID:16204630
- RAB44 (RAB44, member RAS oncogene family): involved in, IEA
- SH2D1B (SH2 domain containing 1B): involved in, ISS
- SYK (spleen associated tyrosine kinase): involved in, ISS; IEA

Further genes annotated to more specific terms (171):
PSMB9, LILRA2, SLC18A2, PSMB4, SLAMF1, LBP, FCGR2B, PSMB8, SLC11A1, PSMA4, HAVCR2, VAMP7, IL10, MFNG, JMJD1C, PSMB1, ADAM10, IFNA10, CBL, IFNW1, GNAQ, PSMA2, IFNA21, PSMA1, NKG7,
LEF1, F2RL1, IL12B, FCER1A, PSMA7, TYROBP, IL6R, CD180, SCN11A, TMEM98, DYSF, PSMB3, LCP1, IFNA6, GNAI1, IL1R1, NBN, PYCARD, STXBP2, PCYT1A, PLXNA1, STAT3, IFNA5, IFNE, PSMA3,
TAOK3, ENTPD7, LILRB1, RNF168, LIG4, IL18, MYB, PSMA6, VAMP8, CD1C, MEN1, EOMES, TNF, EXOSC6, SEMA4A, LY9, NR4A3, IL21, NFKBIZ, ENPP3, TBX21, IL18R1, SBNO2, IFNA16, SNAP23,
STX11, GPR15LG, IRF4, ST3GAL1, DNASE1L3, ICAM1, STAT4, IFNA4, PIK3CD, DOCK11, NOTCH2, LFNG, IRF8, IGHE, CHGA, GPR183, VAMP2, SANBR, SOCS3, PHF14, TNFSF18, SPN, GRP, RORC, CCR6,
IFI35, IL1B, SEMA6D, FCER1G, CORO1A, CD19, PLCG2, MTOR, MSH6, FCGR3A, CLNK, RAG2, PTK2B, DLL1, IFNA7, CD74, IL18RAP, TREM2, IFNA2, MDK, GAPT, KMT2A, ANXA3, KIT, HSPD1,
EIF2AK4, ITGAL, CDH17, PSMA5, KLRF2, PIK3CG, MSH2, IL6ST, NMI, KARS1, CX3CR1, EXOSC3, PSMB10, STXBP3, DOCK10, IFNG, HMGB1, POU2AF1, SLAMF6, CCL3, MILR1, RNF8, IFNK, IFNB1, DOCK2,
IFNA14, IFNA17, IL40, GATA3, LYN, DNASE1, S100A13, CD244, BTK, IL1RAP, MRGPRX2, IL33, IFNA8, CD40LG, BATF, JAK1, RORA, GRN, SPI1, PSMB2, IL6
